resistance to chemicals: increased (atorvastatin)
Saccharomyces cerevisiae S288C, Saccharomyces Genome Database phenotype annotations

Parent terms: is a resistance to chemicals: increased

Genes whose perturbation gives this phenotype (8):
- MSN4 (stress-responsive transcriptional activator MSN4): reduction of function, systematic mutation set PMID:34663920
- CHO1 (CDP-diacylglycerol-serine O-phosphatidyltransferase): reduction of function, systematic mutation set PMID:34663920
- BIM1 (microtubule-binding protein BIM1): reduction of function, systematic mutation set PMID:34663920
- NVJ2 (Nvj2p): reduction of function, systematic mutation set PMID:34663920
- LHP1 (tRNA maturation protein LHP1): reduction of function, systematic mutation set PMID:34663920
- SIC1 (cyclin-dependent protein serine/threonine kinase inhibiting protein SIC1): reduction of function, systematic mutation set PMID:34663920
- SQS1 (Sqs1p): reduction of function, systematic mutation set PMID:34663920
- SLA1 (cytoskeletal protein-binding protein SLA1): reduction of function, systematic mutation set PMID:34663920
